# ALX4

Organism: Homo sapiens
Source: Harmonizome dataset Pathway Commons Protein-Protein Interactions
Set type: interacting protein
Association: protein-protein associations from low-throughput or high-throughput protein-protein interaction data
Measurement: association by data aggregation

ALX homeobox 4. This gene encodes a paired-like homeodomain transcription factor expressed in the mesenchyme of developing bones, limbs, hair, teeth, and mammary tissue. Mutations in this gene cause parietal foramina 2 (PFM2); an autosomal dominant disease characterized by deficient ossification of the parietal bones. Mutations in this gene also cause a form of frontonasal dysplasia with alopecia and hypogonadism; suggesting a role for this gene in craniofacial development, mesenchymal-epithelial communication, and hair follicle development. Deletion of a segment of chromosome 11 containing this gene, del(11)(p11p12), causes Potocki-Shaffer syndrome (PSS); a syndrome characterized by craniofacial anomalies, mental retardation, multiple exostoses, and genital abnormalities in males. In mouse, this gene has been shown to use dual translation initiation sites located 16 codons apart. [provided by RefSeq, Oct 2009] (NCBI Entrez Gene Database, 60529)

Genes (12):
- ALX1 (ALX homeobox 1)
- CEBPE (CCAAT enhancer binding protein epsilon)
- EMX1 (empty spiracles homeobox 1)
- FOXA3 (forkhead box A3)
- GATA4 (GATA binding protein 4)
- HOXA3 (homeobox A3)
- HOXB13 (homeobox B13)
- HOXB6 (homeobox B6)
- HOXD3 (homeobox D3)
- LEF1 (lymphoid enhancer binding factor 1)
- SOX10 (SRY-box transcription factor 10)
- SOX2 (SRY-box transcription factor 2)

Link: http://www.ncbi.nlm.nih.gov/gene/60529
